# orofaciodigital syndrome I

Organism: Homo sapiens
Source: Rat Genome Database disease ontology annotations
Evidence codes: EXP inferred from experiment; IAGP association of genotype and phenotype; ISS sequence or structural similarity

An orofaciodigital syndrome that is characterized by malformations of the face, oral cavity, and digits, has material basis in X-linked dominant inheritance of the OFD1 gene with lethality in males and is associated with polycystic kidney disease.

Genes annotated directly (2):
- OFD1 (OFD1 centriole and centriolar satellite protein): EXP from CTD; IAGP from ClinVar; IAGP from OMIM; 19 more
- TMEM17 (transmembrane protein 17): IAGP from ClinVar PMID:25741868

Identifier: DOID:0060316
Synonyms: OFD1; OFDS I; oral-facial-digital syndrome, type 1; oral facial digital syndrome, type I; orofaciodigital syndrome 1; orofaciodigital syndrome type1
Parent terms: is a X-linked dominant disease; is a orofaciodigital syndrome
